# Vitamin A Deficiency

Organism: Rattus norvegicus
Source: SMPDB, Enrichment Map gene sets
Note: members projected from human orthologs

Genes (30):
- Aldh1a1 (aldehyde dehydrogenase 1 family, member A1)
- Aldh1a2 (aldehyde dehydrogenase 1 family, member A2)
- Awat1 (acyl-CoA wax alcohol acyltransferase 1)
- Bco1 (beta-carotene oxygenase 1)
- Cyp26a1 (cytochrome P450, family 26, subfamily a, polypeptide 1)
- Cyp2a3 (cytochrome P450, family 2, subfamily a, polypeptide 3)
- Cyp2b2 (cytochrome P450, family 2, subfamily b, polypeptide 2)
- Cyp3a18 (cytochrome P450, family 3, subfamily a, polypeptide 18)
- Cyp3a73 (cytochrome P450, family 3, subfamily a, polypeptide 73)
- Cyp3a9 (cytochrome P450, family 3, subfamily a, polypeptide 9)
- Dgat1 (diacylglycerol O-acyltransferase 1)
- Dhrs3 (dehydrogenase/reductase 3)
- Dhrs4 (dehydrogenase/reductase 4)
- Dhrs9 (dehydrogenase/reductase 9)
- Dnajb11 (DnaJ heat shock protein family (Hsp40) member B11)
- Erp29 (endoplasmic reticulum protein 29)
- Hspa5 (heat shock protein family A (Hsp70) member 5)
- Hyou1 (hypoxia up-regulated 1)
- Lrat (lecithin retinol acyltransferase)
- Pdia2 (protein disulfide isomerase family A, member 2)
- Pdia4 (protein disulfide isomerase family A, member 4)
- Pdia6 (protein disulfide isomerase family A, member 6)
- Rdh11 (retinol dehydrogenase 11)
- Rdh12 (retinol dehydrogenase 12)
- Rdh16 (retinol dehydrogenase 16)
- Rdh8 (retinol dehydrogenase 8)
- Retsat (retinol saturase)
- Rpe65 (retinoid isomerohydrolase RPE65)
- Sdf2l1 (stromal cell-derived factor 2-like 1)
- Ugt1a1 (UDP glucuronosyltransferase family 1 member A1)

Identifier: SMP0000336
